Human alphaherpesvirus 1 tegument protein VP22 (gene: UL49)
Homo sapiens, Enrichr library Virus-Host PPI P-HIPSTer 2020

Set type: human proteins that interact, or are predicted to interact, with a virus or viral protein
Resource: http://phipster.org/

Genes (121):
PPP1R16A CDC42BPA POTEF STX11 PPID PSME2 ANKRD24 PIK3R3 ZNF445 ACTC1 ZKSCAN1 TTC9 NEDD8 UBD POTEI PROP1 ACTG1 SHARPIN EZR ACTB ANKRD36B ANKRD23 UBC CUL4A UBB
MEIS3P1 ACTA1 STK3 YWHAE SQSTM1 YWHAG ANKRD20A1 RHOG YWHAB STAT1 RPS27A RPS13 ANKRD37 ASB4 MSN H2BC21 UBQLN3 GRB2 POTEKP ANKRD20A5P MAFG TPM3 RAD23B UQCR11 ZNF24
AK6 UBL4A ASB16 COX6B1 STAT3 CUL5 H4C1 TPM1 AGAP1 DMBX1 NFKB2 HOXC5 POTEJ MEIS3P2 SUMO2 SGTA A8MQB9 MEIS3 BAIAP2L2 COX4I1 ASB18 UHRF1 HSPA4 RPRD1A TARS1
ANKRD30BL ANKRD66 CCDC87 ILK ANKRD49 STUB1 PPP1R27 TNNI3 BARD1 STIP1 ANKS1B CTNNB1 ISY1 ZSCAN10 ACTA2 ADNP2 MTPN HSPA8 USH1G POTEE EP300 PPP1R12A SRC YWHAH PRPF40A
UHRF2 OGT SF3A1 NFKB1 ST13 NOTCH1 ESR1 ISG15 APP ZSCAN30 TLN1 SPTBN1 TCERG1 CDKN2C ATM YWHAQ CUL4B YWHAZ ACAP2 SFN MEIS1
